Organism: Homo sapiens
Source: Harmonizome dataset GO Molecular Function Annotations
Set type: molecular function
Association: gene-molecular function associations from curated gene annotations
Measurement: association by literature curation

Genes (10):
- G6PC3 (glucose-6-phosphatase catalytic subunit 3)
- PFKFB3 (6-phosphofructo-2-kinase/fructose-2,6-biphosphatase 3)
- G6PC1 (glucose-6-phosphatase catalytic subunit 1)
- PFKFB4 (6-phosphofructo-2-kinase/fructose-2,6-biphosphatase 4)
- G6PC2 (glucose-6-phosphatase catalytic subunit 2)
- FBP2 (fructose-bisphosphatase 2)
- PFKFB2 (6-phosphofructo-2-kinase/fructose-2,6-biphosphatase 2)
- FBP1 (fructose-bisphosphatase 1)
- PFKFB1 (6-phosphofructo-2-kinase/fructose-2,6-biphosphatase 1)
- TIGAR (TP53 induced glycolysis regulatory phosphatase)

Set: carbohydrate phosphatase activity
Catalysis of the reaction: carbohydrate phosphate + H2O = carbohydrate + phosphate. (Gene Ontology, GO_0019203)
Link: http://amigo.geneontology.org/amigo/term/GO:0019203
